negative regulation of translation (GO:0017148)
Saccharomyces cerevisiae, YeastEnrichr library GO Biological Process 2018

Set type: genes annotated to a Gene Ontology biological process

Genes (32):
ASC1, CAF20, CAF40, COA3, COX14, DHH1, EAP1, EBS1, MPT5, MRPL23, NOT3, NOT5, NPL3, PAT1, POP2, PSK2, PUF4, PUF6, RPL16A, RPL16B, SBP1, SCD6, SKP1, SNF1, SSD1,
TIF5, TPK2, TPK3, VTS1, WHI3, WHI4, XRN1
